HSF1 (heat shock transcription factor 1)
Homo sapiens, RegNetwork

Targets (349):
A2M, ABCB1, ACSBG2, ACVR1, ADAMTS2, ADAMTS3, AFG2B, AGBL5, AJUBA, ALOXE3, AMBN, ANG, ANKRD30BL, ASH2L, ATG7, ATP13A5, ATP2B3, ATP6V1A, BAG3, BCAP31, BMPR1B, BORCS6, BPIFB1, BRCA1, CAMK2A,
CARNS1, CARS1, CBY2, CCDC117, CCL20, CCT3, CCT4, CCT7, CCT8, CDKN1A, CEBPB, CEMIP, CENPA, CFAP210, CHORDC1, CHST2, CLDN2, CMIP, CPEB2-DT, CPXM2, CREBBP, CRYGA, CRYGB, CSNK2A1, CYP26C1,
DAD1, DAXX, DAZ2, DAZ3, DAZ4, DAZL, DCTN4, DES, DGCR2, DHRS2, DMD, DMRT1, DNAH17, DNAJA1, DNAJB1, DNAJB5, DNAJB7, DNM3OS, DPH1, DPP9, EARS2, EEF1G, EFCAB14-AS1, EID3, ELAVL4,
ELK3, EMC9, EME2, ENO2, ETV4, FAM226A, FAM226B, FBXL19-AS1, FBXO15, FBXO31, FHL1, FKBP4, FLJ12825, FSTL3, FUT4, GABBR2, GCNA, GDI1, GIMAP4, GNAS, GOT1L1, GRWD1, GSK3A, GTF2A2, GTF2B,
GTSE1, GUCA2B, HARBI1, HCG11, HES7, HIKESHI, HIPK1, HIVEP2, HLA-G, HMGN4, HOPX, HOXC4, HS6ST1, HS6ST3, HSBP1, HSD17B6, HSF1, HSF2, HSF5, HSP90AA1, HSP90AB1, HSP90B2P, HSPA1A, HSPA1B, HSPA1L,
HSPA4, HSPA6, HSPA8, HSPB9, HSPD1, HSPE1, HSPH1, HYCC1, IER5L, IL1B, IL32, ILF2, ING1, IPO4, ITSN2, JUN, KCNC1, KCNJ11, KCNK3, KCNK9, KCNQ1, KHDC4, KLF9, KNL1, KRT35,
LAP3, LASP1, LDHA, LIG1, LINC00114, LINC00324, LINC00548, LINC00693, LINC00892, LINC00910, LINC01749, LINGO3, LMO7, LOC100506474, LOC100507351, LOC256880, MAP3K14, MAPK3, MAPK8, MAPK9, MAPKAPK2, MARCHF5, MARCHF9, MAT2A, MCM5,
MDC1, MED10, MEG3, MFAP3L, MICA, MICB, MIR1203, MIR186, MIR199A2, MIR208B, MIR3185, MIR4721, MIR5010, MIR548AV, MIR629, MORF4L2-AS1, MRPL18, MRPL23-AS1, MTHFS, NABP2, NAT1, NCKAP1, NDUFS7, NEAT1, NEIL3,
NEK2, NFKB1, NOP58, NR2C2, NRG2, NUMB, NUTF2, OPRD1, OTX2-AS1, PAQR6, PART1, PARVG, PATL1, PCDH9-AS2, PCDHAC1, PCDHGA9, PCDHGB6, PCK2, PDE4D, PGAM5, PHKA2-AS1, PIP4P2, PIP5K1A, PITPNB, PKLR,
PLXDC1, PNMA1, PNMA2, PNN, POFUT4, POLG, POLK, POLR3E, PPM1L, PPP4R2, PRAC1, PRAMEF17, PRG2, PRKDC, PRMT5, PROCA1, PRR34-AS1, PSMB5, PSME1, PTF1A, PTGS1, PTPMT1, RASGRP2, RELA, REPS1,
RERE, RETSAT, RGS1, RNASE4, ROCK1P1, RPL13AP17, RPL23A, RPL26L1, SACM1L, SCN5A, SERAC1, SERPINE1, SESN3, SGCZ, SHF, SLC35F6, SLC40A1, SLCO4A1, SMAD1, SMARCA4, SMYD1, SNORA20, SNORA29, SNORD123, SNORD15B,
SNORD42B, SNRNP40, SOWAHB, SPEN, SPEN-AS1, SPIB, SPO11, SRGAP2, SRP54, ST13, ST3GAL6, STAR, STAT1, STIP1, STUB1, SUB1, SUMO1, SUMO3, SWSAP1, SYMPK, SYNM, SYNPO2L, SYT14, TAF1, TAF7,
TAF9, TBP, TCP1, TFAP2D, THTPA, TIA1, TM7SF2, TMEM116, TMEM243, TNF, TOR2A, TRA2B, TRDN, TRIB1, TRIM41, TSSK3, TTC16, UBAP2L, UBB, UBC, UBE2B, UBE2E2, UBFD1, UBR2, USPL1,
VIT, VRK3, VTRNA1-1, VTRNA1-2, VTRNA1-3, WDR76, WDR90, XKR4, XPNPEP3, XRCC5, XRCC6, YWHAE, ZBED6, ZBTB20, ZC3HC1, ZFHX2, ZKSCAN5, ZMAT2, ZNF337, ZNF460, ZNF473, ZNF503, ZNF587, ZNF805
